# Urokinase-type plasminogen activator (uPA) and uPAR-mediated signaling

Organism: Homo sapiens
Source: Harmonizome dataset PID Pathways
Set type: pathway
Association: protein-pathway associations from curated pathways
Measurement: association by literature curation

Genes (42):
- VTN (vitronectin)
- PLG (plasminogen)
- ITGAV (integrin subunit alpha V)
- FN1 (fibronectin 1)
- TGFB1 (transforming growth factor beta 1)
- FPR2 (formyl peptide receptor 2)
- FPR1 (formyl peptide receptor 1)
- NUCLEOLIN (nucleolin multifunctional protein)
- VLDLR (very low density lipoprotein receptor)
- FPR3 (formyl peptide receptor 3)
- MMP12 (matrix metallopeptidase 12)
- HGF (hepatocyte growth factor)
- BCAR1 (BCAR1 scaffold protein, Cas family member)
- FGG (fibrinogen gamma chain)
- PDGFRB (platelet derived growth factor receptor beta)
- PLAU (plasminogen activator, urokinase)
- CTSG (cathepsin G)
- PDGFD (platelet derived growth factor D)
- ITGA3 (integrin subunit alpha 3)
- ITGAM (integrin subunit alpha M)
- LRP1 (LDL receptor related protein 1)
- MMP9 (matrix metallopeptidase 9)
- ITGB5 (integrin subunit beta 5)
- ITGB3 (integrin subunit beta 3)
- MMP13 (matrix metallopeptidase 13)
- RAC1 (Rac family small GTPase 1)
- CRK (CRK proto-oncogene, adaptor protein)
- ELANE (elastase, neutrophil expressed)
- FGB (fibrinogen beta chain)
- SERPINE1 (serpin family E member 1)
- ITGA5 (integrin subunit alpha 5)
- KLK4 (kallikrein related peptidase 4)
- FGA (fibrinogen alpha chain)
- SRC (SRC proto-oncogene, non-receptor tyrosine kinase)
- DOCK1 (dedicator of cytokinesis 1)
- EGFR (epidermal growth factor receptor)
- GPLD1 (glycosylphosphatidylinositol specific phospholipase D1)
- ITGB2 (integrin subunit beta 2)
- PLAUR (plasminogen activator, urokinase receptor)
- ITGB1 (integrin subunit beta 1)
- MMP3 (matrix metallopeptidase 3)
- CTRC (chymotrypsin C)

Link: http://public.ndexbio.org/#/network/503076a2-6196-11e5-8ac5-06603eb7f303
